Organism: Homo sapiens
Source: miEAA, miRWalk GO mature

microRNAs (23):
hsa-miR-10a-5p, hsa-miR-124-3p, hsa-miR-125a-5p, hsa-miR-128-3p, hsa-miR-146b-3p, hsa-miR-155-5p, hsa-miR-16-5p, hsa-miR-17-5p, hsa-miR-185-5p, hsa-miR-186-5p, hsa-miR-192-5p, hsa-miR-21-5p, hsa-miR-215-5p, hsa-miR-24-3p, hsa-miR-26b-5p, hsa-miR-30a-5p, hsa-miR-331-3p, hsa-miR-335-5p, hsa-miR-375-3p, hsa-miR-409-3p, hsa-miR-423-5p, hsa-miR-744-5p, hsa-miR-92a-3p

microRNA set: GO0032148 activation of protein kinase b activity
